# GAMOLENIC ACID

Organism: Homo sapiens
Source: Probes & Drugs

Targets (13):
- AMPC: biochemical pActivity 5.3
- CASP6 (caspase 6): biochemical pActivity 6.3
- ESR1 (estrogen receptor 1): biochemical pActivity 4.73
- F3 (coagulation factor III, tissue factor): biochemical pActivity 4.52
- F7 (coagulation factor VII): biochemical pActivity 4.52
- FFAR1 (free fatty acid receptor 1): cellular pActivity 5.33
- L3MBTL1 (L3MBTL histone methyl-lysine binding protein 1): biochemical pActivity 4.45
- PPARA (peroxisome proliferator activated receptor alpha): biochemical pActivity 6.57
- PPARD (peroxisome proliferator activated receptor delta): biochemical pActivity 6.12
- PPARG (peroxisome proliferator activated receptor gamma): biochemical pActivity 5.66
- PTGS1 (prostaglandin-endoperoxide synthase 1): biochemical pActivity 5.12
- SRD5A2 (steroid 5 alpha-reductase 2): biochemical pActivity 4.85
- TGR: biochemical pActivity 4.55
